Relations of Homo sapiens SMAD1-AS1 in curated interaction databases, through Pathway Commons

SMAD1-AS1 interacts with TRIM25 (BioGRID) [PMID 29117863].